# hepatic encephalopathy

Organism: Mus musculus
Source: Rat Genome Database disease ontology annotations
Evidence codes: IEP expression pattern; ISO sequence orthology

A brain disease that is characterized by loss of brain function, the occurrence of confusion, altered level of consciousness, and coma that results when the liver is unable to remove toxins from the blood.

Genes annotated directly (26):
- Abcb1b (ATP-binding cassette, sub-family B member 1B): ISO PMID:24382264
- Ccl2 (C-C motif chemokine ligand 2): ISO PMID:29518527
- Epor (erythropoietin receptor): ISO PMID:24382264
- G6pdx (glucose-6-phosphate dehydrogenase X-linked): ISO PMID:20405262
- Gabra1 (gamma-aminobutyric acid type A receptor subunit alpha 1): ISO from CTD PMID:15929193; ISO PMID:15929193
- Gabrb1 (gamma-aminobutyric acid type A receptor subunit beta 1): ISO from CTD PMID:15929193; ISO PMID:15929193
- Gabrg2 (gamma-aminobutyric acid type A receptor, subunit gamma 2): ISO from CTD PMID:15929193; ISO PMID:15929193
- Gc (vitamin D binding protein): ISO from CTD PMID:11510020; ISO PMID:11521994
- Glud1 (glutamate dehydrogenase 1): ISO PMID:2903433
- Glul (glutamate-ammonia ligase): ISO from CTD PMID:10564534
- Gria1 (glutamate receptor, ionotropic, AMPA1 (alpha 1)): ISO PMID:19450629
- Hif1a (hypoxia inducible factor 1, alpha subunit): ISO PMID:24382264
- Hmox1 (heme oxygenase 1): treatment, ISO PMID:23670786
- Insr (insulin receptor): ISO PMID:28505381
- Lta (lymphotoxin A): ISO from CTD PMID:9696492
- Maoa (monoamine oxidase A): ISO from CTD PMID:10206825
- Maob (monoamine oxidase B): ISO from CTD PMID:10564534
- Nos1 (nitric oxide synthase 1, neuronal): ISO from CTD PMID:10206825; ISO PMID:17083474; ISO PMID:19763802
- Nos2 (nitric oxide synthase 2, inducible): ISO PMID:19763802
- Oprm1 (opioid receptor, mu 1): ISO from CTD PMID:11991257
- Prkdc (protein kinase, DNA activated, catalytic polypeptide): ISO from CTD PMID:21224054
- Ptgs1 (prostaglandin-endoperoxide synthase 1): ISO PMID:21575628
- S100b (S100 protein, beta polypeptide, neural): ISO from CTD PMID:34792689
- Tgfb1 (transforming growth factor, beta 1): treatment, IEP PMID:30940161
- Tnf (tumor necrosis factor): ISO from CTD PMID:16338762
- Tspo (translocator protein): ISO from CTD PMID:10206825

Further genes annotated to more specific terms (9):
Mpv17, Mrps22, Vars2, Tfam, Gfm1, Dguok, Mrpl44, Gfm2, Nars2

Identifier: DOID:13413
Synonyms: Fulminant Hepatic Failure with Cerebral Edema; Hepatic Stupor; Hepatocerebral Encephalopathy; Portal Systemic Encephalopathy; portosystemic encephalopathy
Parent terms: is a syndrome; is a Metabolic Brain Diseases; is a Liver Failure; is a brain disease
Child terms with annotated genes: mitochondrial DNA depletion syndrome 3 (2); mitochondrial DNA depletion syndrome 15 (1); combined oxidative phosphorylation deficiency 1 (6)
